Gene list: Glutaric Aciduria
Species: Homo sapiens
Database: Harmonizome dataset DisGeNET Gene-Disease Associations
Description: An increased concentration of glutaric acid in the urine. (Human Phenotype Ontology, HP_0003150)
Link: https://www.disgenet.org/browser/0/1/0/C1856401
Set type: disease
Association: gene-disease associations curated from genetic association studies
Measurement: genetic association by data aggregation from genome-wide association and other genetic association studies

Genes (10):
IL2, ETFDH, DHTKD1, ETFB, SYCE2, GAD1, CAT, SUGCT, ETFA, GCDH
